Organism: Bos taurus
Source: Gene Ontology annotations
Aspect: biological process
Evidence codes: ISA sequence alignment

Genes annotated directly (1):
- KCNMA1 (potassium calcium-activated channel subfamily M alpha 1): involved in, ISA PMID:8973172

GO term: smooth muscle contraction involved in micturition
The process leading to shortening and/or development of tension in the urinary bladder smooth muscle tissue involved in the expulsion urine from the body.
Identifier: GO:0060083
Parent terms: is a urinary bladder smooth muscle contraction; part of micturition
